Organism: Homo sapiens
Source: Harmonizome dataset HMDB Metabolites of Enzymes
Set type: metabolite
Association: protein-metabolite associations by manual literature curation
Measurement: association by literature curation

Genes (34):
APOA1 APOA4 APOA5 APOB APOC3 APOE CD36 CEL CES1 CETP CPT1A CPT1B CPT2 DGAT1 DGAT2 LIPA LIPC LIPE LIPF LIPG LPL MGLL MOGAT1 MOGAT2 MOGAT3
MTTP P4HB PLB1 PNLIP PNLIPRP1 PNLIPRP2 PNPLA3 PNPLA4 SLC27A1

Gene list: TG(18:4(6Z,9Z,12Z,15Z)/22:4(7Z,10Z,13Z,16Z)/18:4(6Z,9Z,12Z,15Z))
Link: http://www.hmdb.ca/metabolites/HMDB55483
